Disease: amblyopia
Species: Rattus norvegicus
Database: Alliance of Genome Resources disease annotations
Description: An eye disease that is characterized by poor vision in one eye resulting from the brain failing to process inputs from one eye and over time favors the other eye. The weaker or lazy eye often wanders inward or outward.
Identifier: DOID:10376
Synonyms: amblyopias; Anisometropic Amblyopia; anisometropic amblyopias; Developmental Amblyopia; Developmental Amblyopias; lazy eye
Parent terms: is a eye disease; is a Vision Disorders; is a brain disease
Evidence codes: IEP expression pattern

Associated genes (5):
- Erbb2 (erb-b2 receptor tyrosine kinase 2): marker, IEP PMID:34273906
- Erbb3 (erb-b2 receptor tyrosine kinase 3): marker, IEP PMID:34273906
- Erbb4 (erb-b2 receptor tyrosine kinase 4): marker, IEP PMID:34273906
- Nrg1 (neuregulin 1): marker, IEP PMID:34273906
- Ppargc1a (PPARG coactivator 1 alpha): marker, IEP PMID:20438809
